# Localized cutaneous leishmaniasis

Organism: Homo sapiens
Source: DisGeNET, all sources
Class: Disease or Syndrome

Score below 0.1, mostly text-mined (20):
- IFNG (interferon gamma)
- IL10 (interleukin 10)
- CCL2 (C-C motif chemokine ligand 2)
- TNF (tumor necrosis factor)
- ANXA1 (annexin A1)
- CD40 (CD40 molecule)
- IL2 (interleukin 2)
- IL6 (interleukin 6)
- CXCL8 (C-X-C motif chemokine ligand 8)
- IL13 (interleukin 13)
- ODC1 (ornithine decarboxylase 1)
- CCL5 (C-C motif chemokine ligand 5)
- SLC11A1 (solute carrier family 11 member 1)
- PRDX2 (peroxiredoxin 2)
- AIM2 (absent in melanoma 2)
- ABCB6 (ATP binding cassette subfamily B member 6 (LAN blood group))
- NLRP1 (NLR family pyrin domain containing 1)
- NLRP3 (NLR family pyrin domain containing 3)
- MIR193B (microRNA 193b)
- MIR671 (microRNA 671)

UMLS: C4543948
